Organism: Homo sapiens
Source: Harmonizome
Disease- or phenotype-causing gene mutations for heritable human diseases or phenotypes curated from biomedical publications

SPECC1L (facial clefting, oblique, 1)
CENPE (?microcephaly 13, primary, autosomal recessive)
MRX92 (mental retardation, x-linked 92)
ANTXR1, KDR ({hemangioma, capillary infantile, susceptibility to})
XK (mcleod syndrome with or without chronic granulomatous disease)
FANCG (fanconi anemia, complementation group g)
KIF1A (mental retardation, autosomal dominant 9)
LMF1 (lipase deficiency, combined)
NPHP3 (renal-hepatic-pancreatic dysplasia 1)
LMNA (lipodystrophy, familial partial, 2)
CCR5 ({diabetes mellitus, insulin-dependent, 22})
TRPM6 (hypomagnesemia 1, intestinal)
SCA30 (?spinocerebellar ataxia 30)
ASD1 (atrial septal defect 1)
CAV3 (creatine phosphokinase, elevated serum)
MYO9B ({celiac disease, susceptibility to, 4})
ITM2B (dementia, familial british)
FEB6 (febrile seizures, familial, 6)
BCC5 ({basal cell carcinoma, susceptibility to, 5})
FGF3 (deafness, congenital with inner ear agenesis, microtia, and microdontia)
CYP2A6 ({lung cancer, resistance to})
GCLC (hemolytic anemia due to gamma-glutamylcysteine synthetase deficiency)
SIL1 (marinesco-sjogren syndrome)
PKD2 (polycystic kidney disease 2)
NANOS1 (spermatogenic failure 12)
MYP3 (myopia-3)
EIG5 (epilepsy, idiopathic generalized, susceptibility to, 5)
HCFC1 (mental retardation, x-linked 3 (methylmalonic acidemia and homocysteinemia, cblx type ))
IL17F (candidiasis, familial, 6, autosomal dominant)
HPS6 (hermansky-pudlak syndrome 6)

Collection: OMIM Gene-Disease Associations
